# Omenn syndrome

Organism: Homo sapiens
Source: Alliance of Genome Resources disease annotations
Evidence codes: IAGP association of genotype and phenotype; IEA electronic annotation

A severe combined immunodeficiency that has material basis in the RAG1 and RAG2 genes on chromosome 11p and the Artemis gene on chromosome 10p. It is characterized by erythroderma, desquamation, alopecia, chronic diarrhea, failure to thrive, lymphadenopathy, and hepatosplenomegaly.

Associated genes (5):
- DCLRE1C (DNA cross-link repair 1C): implicated, IAGP
- RAG1 (recombination activating 1): implicated via orthology, IEA based on Rag1 (Mmu) | implicated, IAGP
- PSMB10 (proteasome 20S subunit beta 10): implicated via orthology, IEA based on PUP1 (Sce)
- PSMB7 (proteasome 20S subunit beta 7): implicated via orthology, IEA based on PUP1 (Sce)
- RAG2 (recombination activating 2): implicated, IAGP PMID:9630231; IAGP | implicated via orthology, IEA based on Rag2 (Mmu)

Identifier: DOID:0060010
Synonyms: combined immunodeficiency with hypereosinophilia; familial reticuloendotheliosis, with eosinophilia; Omenn's syndrome; Omenns syndrome; severe combined immunodeficiency with hypereosinophilia
Parent terms: is a syndrome; is a severe combined immunodeficiency; is a Eosinophilia
